Organism: Homo sapiens
Source: Enrichr library Rare Diseases AutoRIF ARCHS4 Predictions
Set type: genes associated with a disease
Resource: https://amp.pharm.mssm.edu/geneshot/

Genes (200):
ABCC1 ACIN1 ACTR2 ADAR ADCY7 AKT1 ANAPC2 AP5B1 ARAP1 ARHGAP30 ARHGAP4 ARHGAP45 ARHGEF2 ATP2A3 ATXN2L ATXN7L3 BAG6 BAZ2A BLTP2 BRD2 CABIN1 CARMIL2 CCAR2 CHD3 CHERP
CHST11 CIC CLASRP CMTR1 CNOT1 CNOT3 CPSF7 CREBBP CRTC2 CSK CSNK1G2 CYTH1 DCAF15 DDX17 DENND3 DENND4B DHX38 DIDO1 DNM2 DOCK2 DOCK8 DOK3 DOT1L EHBP1L1 ELF4
ELL EML3 EP300 EP400 FAM53B FBRS FMNL1 FUS GAK GATAD2A GMIP GNAI2 GRK2 GRK6 HCFC1 HELZ2 HIRA HNRNPL HNRNPUL1 HTT HUWE1 IGF2R ILF3 INPPL1 ISY1-RAB43
KDM2A KDM3B KDM5C KHNYN KHSRP KLF13 KMT2B LCP1 LENG8 LMNB1 LRCH4 LYN MAML1 MAN2B1 MAP3K3 MAPKAPK2 MARK2 MCL1 MCM3AP MED12 MED13L MED25 MEF2D MLLT6 MX2
MYO1G MYO9B NADK NBEAL2 NCKAP1L NCOR2 NFKB2 NLRC5 NOP9 NOTCH1 NRROS NUMA1 NUP153 NUP210 OAS2 OGFR PACS1 PARP10 PBX2 PCNX3 PHRF1 POLR2A POM121 POM121C PPP1R9B
PPP6R1 PREX1 PRMT2IP PRPF8 PRR12 PRRC2A PTK2B RAB35 RAPGEF1 RAVER1 RBM33 RELT REXO1 RNF169 RNF213 RP11-488L18.4 RPTOR SART1 SBF1 SBNO2 SEC16A SEPTIN9 SETD1A SETD1B SF1
SFPQ SH3BP1 SMAP2 SMCR8 SMG1 SNRNP200 SP1 SRCAP SRRM2 SSH2 STAT5B STAT6 STK40 SUN2 SUPT6H SYMPK TAOK2 TATDN2 TBC1D2B TCF20 TEP1 TET3 TFEB TGFB1 TGOLN2
TLN1 TRAPPC10 TRAPPC14 TRIM25 TRIP12 TRRAP TTC7A TYK2 U2AF2 UBR4 UBTF UPF1 USP19 USP24 VASP WAS WDR81 WDTC1 WNK1 XAB2 XPO6 ZNF316 ZNF592 ZNF710 ZNF865

Gene list: Chromosome 7 monosomy
